# Human papillomavirus type 57 E2

Organism: Homo sapiens
Source: Enrichr library Virus-Host PPI P-HIPSTer 2020
Set type: human proteins that interact, or are predicted to interact, with a virus or viral protein
Resource: http://phipster.org/

Genes (97):
- ACYP2 (acylphosphatase 2)
- ALYREF (Aly/REF export factor)
- APP (amyloid beta precursor protein)
- ARHGEF4 (Rho guanine nucleotide exchange factor 4)
- ATM (ATM serine/threonine kinase)
- B2M (beta-2-microglobulin)
- BAG3 (BAG cochaperone 3)
- BOLL (boule RNA binding protein)
- BRCA1 (BRCA1 DNA repair associated)
- BRDT (bromodomain testis associated)
- CD8A (CD8 subunit alpha)
- CDK2 (cyclin dependent kinase 2)
- CELF1 (CUGBP Elav-like family member 1)
- CELF5 (CUGBP Elav-like family member 5)
- CELF6 (CUGBP Elav-like family member 6)
- CPEB3 (cytoplasmic polyadenylation element binding protein 3)
- CSNK2A1 (casein kinase 2 alpha 1)
- CTNNB1 (catenin beta 1)
- EEF1B2 (eukaryotic translation elongation factor 1 beta 2)
- EEF1D (eukaryotic translation elongation factor 1 delta)
- EEF2 (eukaryotic translation elongation factor 2)
- EFTUD2 (elongation factor Tu GTP binding domain containing 2)
- EGFR (epidermal growth factor receptor)
- EIF3G (eukaryotic translation initiation factor 3 subunit G)
- ELAVL1 (ELAV like RNA binding protein 1)
- EP300 (EP300 lysine acetyltransferase)
- ESR1 (estrogen receptor 1)
- EWSR1 (EWS RNA binding protein 1)
- EZR (ezrin)
- FN1 (fibronectin 1)
- GRB2 (growth factor receptor bound protein 2)
- GSK3B (glycogen synthase kinase 3 beta)
- HNRNPA0 (heterogeneous nuclear ribonucleoprotein A0)
- HNRNPA2B1 (heterogeneous nuclear ribonucleoprotein A2/B1)
- HNRNPA3 (heterogeneous nuclear ribonucleoprotein A3)
- HNRNPC (heterogeneous nuclear ribonucleoprotein C)
- HNRNPDL (heterogeneous nuclear ribonucleoprotein D like)
- HNRNPH2 (heterogeneous nuclear ribonucleoprotein H2)
- HNRNPM (heterogeneous nuclear ribonucleoprotein M)
- HNRNPR (heterogeneous nuclear ribonucleoprotein R)
- HSP90AA1 (heat shock protein 90 alpha family class A member 1)
- ITGA4 (integrin subunit alpha 4)
- LILRB1 (leukocyte immunoglobulin like receptor B1)
- LRRK2 (leucine rich repeat kinase 2)
- NDUFA9 (NADH:ubiquinone oxidoreductase subunit A9)
- NONO (non-POU domain containing octamer binding)
- NPM1 (nucleophosmin 1)
- NUCLEOLIN (nucleolin multifunctional protein)
- PABPC1 (poly(A) binding protein cytoplasmic 1)
- PABPC4L (poly(A) binding protein cytoplasmic 4 like)
- PABPC5 (poly(A) binding protein cytoplasmic 5)
- PAICS (phosphoribosylaminoimidazole carboxylase and phosphoribosylaminoimidazolesuccinocarboxamide synthase)
- PFAS (phosphoribosylformylglycinamidine synthase)
- PTBP1 (polypyrimidine tract binding protein 1)
- PTBP2 (polypyrimidine tract binding protein 2)
- PTBP3 (polypyrimidine tract binding protein 3)
- PUF60 (poly(U) binding splicing factor 60)
- RBM10 (RNA binding motif protein 10)
- RBM25 (RNA binding motif protein 25)
- RBM27 (RNA binding motif protein 27)
- RBM38 (RNA binding motif protein 38)
- RBM39 (RNA binding motif protein 39)
- RBM44 (RNA binding motif protein 44)
- RBM8A (RNA binding motif protein 8A)
- RBMXL3 (RBMX like 3)
- RBMY1A1 (RNA binding motif protein Y-linked family 1 member A1)
- RPS20 (ribosomal protein S20)
- SART3 (spliceosome associated factor 3, U4/U6 recycling protein)
- SF3B6 (splicing factor 3b subunit 6)
- SFPQ (splicing factor proline and glutamine rich)
- SIRT1 (sirtuin 1)
- SRC (SRC proto-oncogene, non-receptor tyrosine kinase)
- SREK1 (splicing regulatory glutamic acid and lysine rich protein 1)
- SRSF1 (serine and arginine rich splicing factor 1)
- SRSF2 (serine and arginine rich splicing factor 2)
- SRSF3 (serine and arginine rich splicing factor 3)
- SRSF5 (serine and arginine rich splicing factor 5)
- SRSF9 (serine and arginine rich splicing factor 9)
- STAT1 (signal transducer and activator of transcription 1)
- STAT3 (signal transducer and activator of transcription 3)
- SUMO2 (small ubiquitin like modifier 2)
- SUPT5H (SPT5 homolog, DSIF elongation factor subunit)
- SYNCRIP (synaptotagmin binding cytoplasmic RNA interacting protein)
- SYVN1 (synoviolin 1)
- TARS1 (threonyl-tRNA synthetase 1)
- TIAL1 (TIA1 cytotoxic granule associated RNA binding protein like 1)
- TP53 (tumor protein p53)
- TRAF6 (TNF receptor associated factor 6)
- TRAP1 (TNF receptor associated protein 1)
- TRIB3 (tribbles pseudokinase 3)
- TRIM28 (tripartite motif containing 28)
- TTN (titin)
- U2AF2 (U2 small nuclear RNA auxiliary factor 2)
- UBD (ubiquitin like modifier D)
- VARS1 (valyl-tRNA synthetase 1)
- VCAM1 (vascular cell adhesion molecule 1)
- VCP (valosin containing protein)
